spermatid differentiation
Macaca mulatta, Gene Ontology annotations

The process whose specific outcome is the progression of a spermatid over time, from initial commitment of the cell to a specific fate, to the fully functional differentiated cell.

Identifier: GO:0048515
Synonyms: spermatid cell differentiation
Parent terms: is a developmental process involved in reproduction; is a cellular process involved in reproduction in multicellular organism; is a cell differentiation; part of spermatogenesis
Child terms with annotated genes: spermatid development (143)
Aspect: biological process
Evidence codes: IEA electronic annotation

Genes annotated directly: involved in, IEA (5):
NME5, RBM46, RHBDD1, TMEM119, VPS54

Further genes annotated to more specific terms (142):
- A0A5F7ZRD9
- A0A5F8AN13
- A0A5F8AV76
- ABHD2 (abhydrolase domain containing 2, acylglycerol lipase)
- ACRBP (acrosin binding protein)
- ACTL7A (actin like 7A)
- ACTL9 (actin like 9)
- ADAD2 (adenosine deaminase domain containing 2)
- ADGB (androglobin)
- ADGRG2 (adhesion G protein-coupled receptor G2)
- AGFG1 (ArfGAP with FG repeats 1)
- AGFG2 (ArfGAP with FG repeats 2)
- ARMC12 (armadillo repeat containing 12)
- ARMC2 (armadillo repeat containing 2)
- BBOF1 (basal body orientation factor 1)
- BRDT (bromodomain testis associated)
- CABYR (calcium binding tyrosine phosphorylation regulated)
- CATSPER3 (cation channel sperm associated 3)
- CATSPER4 (cation channel sperm associated 4)
- CATSPERB (cation channel sperm associated auxiliary subunit beta)
- CATSPERE (catsper channel auxiliary subunit epsilon)
- CATSPERZ (catsper channel auxiliary subunit zeta)
- CCDC136 (coiled-coil domain containing 136)
- CCDC146 (coiled-coil domain containing 146)
- CCDC159 (coiled-coil domain containing 159)
- CCDC181 (coiled-coil domain containing 181)
- CCDC42 (coiled-coil domain containing 42)
- CCDC62 (coiled-coil domain containing 62)
- CCER1 (coiled-coil glutamate rich protein 1)
- CCIN (calicin)
- CCR6 (C-C motif chemokine receptor 6)
- CDYL (chromodomain Y like)
- CEP131 (centrosomal protein 131)
- CEP57 (centrosomal protein 57)
- CFAP157 (cilia and flagella associated protein 157)
- CFAP20 (cilia and flagella associated protein 20)
- CFAP206 (cilia and flagella associated protein 206)
- CFAP43 (cilia and flagella associated protein 43)
- CFAP44 (cilia and flagella associated protein 44)
- CFAP47 (cilia and flagella associated protein 47)
- CFAP54 (cilia and flagella associated protein 54)
- CFAP58 (cilia and flagella associated protein 58)
- CFAP61 (cilia and flagella associated protein 61)
- CFAP65 (cilia and flagella associated protein 65)
- CFAP97D1 (CFAP97 domain containing 1)
- CFTR (CF transmembrane conductance regulator)
- CHD5 (chromodomain helicase DNA binding protein 5)
- CHN2 (chimerin 2)
- CIMAP1C (ciliary microtubule associated protein 1C)
- CIMAP1D (CIMAP1 family member D)
- CYLC1 (cylicin 1)
- DDX25 (DEAD-box helicase 25)
- DEFB1 (defensin beta 1)
- DNAH1 (dynein axonemal heavy chain 1)
- DNAH3 (dynein axonemal heavy chain 3)
- DNAH7 (dynein axonemal heavy chain 7)
- DNALI1 (dynein axonemal light intermediate chain 1)
- DNHD1 (dynein heavy chain domain 1)
- DRC7 (dynein regulatory complex subunit 7)
- DRC9 (dynein regulatory complex subunit 9)
- DYDC1 (DPY30 domain containing 1)
- DZIP1 (DAZ interacting zinc finger protein 1)
- EFCAB9 (EF-hand calcium binding domain 9)
- ELSPBP1 (epididymal sperm binding protein 1)
- EPC1 (enhancer of polycomb homolog 1)
- F7GGJ1
- FAM9B (family with sequence similarity 9 member B)
- FAM9C (family with sequence similarity 9 member C)
- FNDC3A (fibronectin type III domain containing 3A)
- FNDC8 (fibronectin type III domain containing 8)
- FXR1 (FMR1 autosomal homolog 1)
- GALNTL5 (polypeptide N-acetylgalactosaminyltransferase like 5)
- GARIN1A (golgi associated RAB2 interactor 1A)
- GK2 (glycerol kinase 2)
- H2BC1 (H2B clustered histone 1)
- ING2 (inhibitor of growth family member 2)
- IQCF1 (IQ motif containing F1)
- IQCN (IQ motif containing N)
- KAT5 (lysine acetyltransferase 5)
- LOC107000561 (RIMS-binding protein 3A)
- LOC699789 (putative C-mannosyltransferase DPY19L2)
- LRRC46 (leucine rich repeat containing 46)
- MEIG1 (meiosis/spermiogenesis associated 1)
- MEIOC (meiosis specific with coiled-coil domain)
- MNS1 (meiosis specific nuclear structural 1)
- NECTIN2 (nectin cell adhesion molecule 2)
- PCSK4 (proprotein convertase subtilisin/kexin type 4)
- PDCL2 (phosducin like 2)
- PFN4 (profilin family member 4)
- PIWIL1 (piwi like RNA-mediated gene silencing 1)
- PIWIL3 (piwi like RNA-mediated gene silencing 3)
- PRKACA (protein kinase cAMP-activated catalytic subunit alpha)
- PRM1 (protamine 1)
- PRM2 (protamine 2)
- PSME4 (proteasome activator subunit 4)
- PYGO1 (pygopus family PHD finger 1)
- RFX2 (regulatory factor X2)
- ROPN1 (rhophilin associated tail protein 1)
- ROPN1B (rhophilin associated tail protein 1B)
- ROPN1L (rhophilin associated tail protein 1 like)
- RSPH1 (radial spoke head component 1)
- RSPH6A (radial spoke head 6 homolog A)
- SEC23IP (SEC23 interacting protein)
- SEMG2 (semenogelin 2)
- SEPTIN12 (septin 12)
- SEPTIN14 (septin 14)
- SLC26A3 (solute carrier family 26 member 3)
- SLC9A8 (solute carrier family 9 member A8)
- SOX30 (SRY-box transcription factor 30)
- SPACA1 (sperm acrosome associated 1)
- SPAG17 (sperm associated antigen 17)
- SPATA16 (spermatogenesis associated 16)
- SPEF2 (sperm flagellar 2)
- SPEM1 (spermatid maturation 1)
- SPINK2 (serine peptidase inhibitor, Kazal type 2)
- SPPL2C (signal peptide peptidase like 2C)
- STK33 (serine/threonine kinase 33)
- SUN5 (Sad1 and UNC84 domain containing 5)
- SYCP3 (synaptonemal complex protein 3)
- TBC1D21 (TBC1 domain family member 21)
- TDRD5 (tudor domain containing 5)
- TMPRSS12 (transmembrane serine protease 12)
- TNP1 (transition protein 1)
- TNP2 (transition protein 2)
- TPGS1 (tubulin polyglutamylase complex subunit 1)
- TSSK2 (testis specific serine kinase 2)
- TSSK3 (testis specific serine kinase 3)
- TSSK4 (testis specific serine kinase 4)
- TSSK6 (testis specific serine kinase 6)
- TTC12 (tetratricopeptide repeat domain 12)
- TTC21A (tetratricopeptide repeat domain 21A)
- TTLL1 (TTL family tubulin polyglutamylase complex subunit L1)
- TTLL5 (tubulin tyrosine ligase like 5)
- TUBA8 (tubulin alpha 8)
- VDAC3 (voltage dependent anion channel 3)
- VPS13B (vacuolar protein sorting 13 homolog B)
- YIF1B (Yip1 interacting factor homolog B, membrane trafficking protein)
- YTHDC2 (YTH N6-methyladenosine RNA binding protein C2)
- ZMYND12 (zinc finger MYND-type containing 12)
- ZMYND15 (zinc finger MYND-type containing 15)
- ZPBP (zona pellucida binding protein)
- ZPBP2 (zona pellucida binding protein 2)
